Human papillomavirus 4: curated Gene Ontology annotations
Source: UniProt-GOA
Evidence codes: IPI physical interaction; ISS sequence or structural similarity

host cell cytoplasm (cellular component, GO:0030430)
- E4 (Protein E4): located in, ISS

host cell nucleus (cellular component, GO:0042025)
- E4: located in, ISS
- P0DOD0 (Protein E8^E2C): located in, ISS

protein binding (molecular function, GO:0005515)
- E7 (Protein E7): enables, IPI with UniProtKB:O15111 PMID:22776252
